GO term: cGMP binding
Species: Danio rerio
Database: Gene Ontology annotations
Description: Binding to cGMP, the nucleotide cyclic GMP (guanosine 3',5'-cyclophosphate).
Identifier: GO:0030553
Synonyms: 3',5' cGMP binding; 3',5'-cGMP binding; cyclic GMP binding
Parent terms: is a cyclic nucleotide binding; is a guanyl ribonucleotide binding; is a anion binding
Aspect: molecular function
Evidence codes: IBA biological aspect of ancestor; IEA electronic annotation

Genes annotated directly (1):
- pde6ha (phosphodiesterase 6H, cGMP-specific, cone, gamma, paralog a): enables, IEA

Genes annotated directly: enables, IBA (5):
cnga1a, cnga3a, cnga3b, cnga4, cngb3.2
